Organism: Homo sapiens
Source: Harmonizome dataset DrugBank Drug Targets
Set type: drug
Association: protein-drug associations by manual literature curation
Measurement: association by literature curation

Genes (22):
- CA2 (carbonic anhydrase 2)
- CA4 (carbonic anhydrase 4)
- CYP2C19 (cytochrome P450 family 2 subfamily C member 19)
- CYP3A4 (cytochrome P450 family 3 subfamily A member 4)
- GABRA1 (gamma-aminobutyric acid type A receptor subunit alpha1)
- GABRA2 (gamma-aminobutyric acid type A receptor subunit alpha2)
- GABRA3 (gamma-aminobutyric acid type A receptor subunit alpha3)
- GABRA4 (gamma-aminobutyric acid type A receptor subunit alpha4)
- GABRA5 (gamma-aminobutyric acid type A receptor subunit alpha5)
- GABRA6 (gamma-aminobutyric acid type A receptor subunit alpha6)
- GABRB1 (gamma-aminobutyric acid type A receptor subunit beta1)
- GABRB2 (gamma-aminobutyric acid type A receptor subunit beta2)
- GABRB3 (gamma-aminobutyric acid type A receptor subunit beta3)
- GABRD (gamma-aminobutyric acid type A receptor subunit delta)
- GABRE (gamma-aminobutyric acid type A receptor subunit epsilon)
- GABRG1 (gamma-aminobutyric acid type A receptor subunit gamma1)
- GABRG2 (gamma-aminobutyric acid type A receptor subunit gamma2)
- GABRG3 (gamma-aminobutyric acid type A receptor subunit gamma3)
- GABRP (gamma-aminobutyric acid type A receptor subunit pi)
- GABRQ (gamma-aminobutyric acid type A receptor subunit theta)
- GRIK1 (glutamate ionotropic receptor kainate type subunit 1)
- SCN1A (sodium voltage-gated channel alpha subunit 1)

Gene set: Topiramate
A hexose derivative that is 2,3:4,5-di-O-isopropylidene-beta-D-fructopyranose in which the hydroxy group has been converted to the corresponding sulfamate ester. It blocks voltage-dependent sodium channels and is used as an antiepileptic and for the prevention of migraine. (Chemical Entities of Biological Interest Ontology, CHEBI_63631)
Link: http://www.drugbank.ca/drugs/DB00273
